Organism: Mus musculus
Source: miEAA, GO Annotations indirect mature

microRNAs (2):
mmu-miR-217-5p, mmu-let-7b-5p

microRNA set: regulation of endoplasmic reticulum stress-induced intrinsic apoptotic signaling pathway (GO:1902235)
